GO term: serum response element binding
Species: Rattus norvegicus
Database: Gene Ontology annotations
Description: Binding to a serum response element (SRE), a short sequence with dyad symmetry found in the promoters of some of the cellular immediate-early genes, regulated by serum.
Identifier: GO:0010736
Parent terms: is a RNA polymerase II cis-regulatory region sequence-specific DNA binding
Aspect: molecular function
Evidence codes: IBA biological aspect of ancestor; IEA electronic annotation; ISO sequence orthology

Genes annotated directly (1):
- Srf (serum response factor): enables, IBA; IEA; ISO
